# UBR1

Organism: Homo sapiens
Source: Enrichr library BioPlex 2017
Set type: proteins that physically interact with the named protein or belong to its complex
Resource: http://bioplex.hms.harvard.edu/

Genes (31):
EPN3, NXPH2, PDGFD, NPB, NRP1, PNLIPRP1, SPATA24, SCML4, MRM1, POLDIP3, LDLRAD4, SPINK2, SAXO4, BMP7, INSL5, DMTN, SIL1, CRH, GFAP, LIPT1, CRHBP, TGFB1, CLCC1, ADAMTS12, CROCC,
FGL1, YJU2B, RABGEF1, PRSS23, VIM, ITM2B
